RNA polymerase II transcription repressor complex
Homo sapiens, Gene Ontology annotations

A protein complex, located in the nucleus, that possesses activity that prevents or downregulates transcription from a RNA polymerase II promoter.

Identifier: GO:0090571
Parent terms: is a transcription repressor complex; is a nuclear protein-containing complex
Child terms with annotated genes: negative cofactor 2 complex (2); DRM complex (11); Mad-Max complex (4); beta-catenin-ICAT complex (2)
Aspect: cellular component
Evidence codes: EXP inferred from experiment; IDA direct assay; IEA electronic annotation; IPI physical interaction; ISS sequence or structural similarity; NAS non-traceable author statement

Genes annotated directly (16):
- BIN1 (bridging integrator 1): part of, IPI PMID:15992821
- DDX20 (DEAD-box helicase 20): part of, IEA
- E2F6 (E2F transcription factor 6): part of, IPI PMID:9704927
- ETV3 (ETS variant transcription factor 3): part of, IEA
- FOXO3 (forkhead box O3): part of, IPI PMID:18393360
- LIN54 (lin-54 DREAM MuvB core complex component): part of, IDA PMID:27465258
- MAX (MYC associated transcriptional regulator X): part of, EXP PMID:10601024
- MGA (MAX dimerization protein MGA): part of, EXP PMID:10601024
- MLX (MAX dimerization protein MLX): part of, NAS PMID:10593926
- MNT (MAX network transcriptional repressor): part of, NAS PMID:10593926
- MXD1 (MAX dimerization protein 1): part of, NAS PMID:10593926
- MXD4 (MAX dimerization protein 4): part of, NAS PMID:10593926
- MYC (MYC proto-oncogene, bHLH transcription factor): part of, IPI PMID:15992821; IPI PMID:18393360
- TBX15 (T-box transcription factor 15): part of, IEA
- TBX18 (T-box transcription factor 18): part of, ISS
- TFDP1 (transcription factor Dp-1): part of, IPI PMID:9704927

Further genes annotated to more specific terms (14):
- CTNNB1 (catenin beta 1)
- CTNNBIP1 (catenin beta interacting protein 1)
- DR1 (down-regulator of transcription 1)
- DRAP1 (DR1 associated protein 1)
- E2F4 (E2F transcription factor 4)
- E2F5 (E2F transcription factor 5)
- LIN37 (lin-37 DREAM MuvB core complex component)
- LIN52 (lin-52 DREAM MuvB core complex component)
- LIN9 (lin-9 DREAM MuvB core complex component)
- MXI1 (MAX interactor 1, dimerization protein)
- RBBP4 (RB binding protein 4, chromatin remodeling factor)
- RBL1 (RB transcriptional corepressor like 1)
- RBL2 (RB transcriptional corepressor like 2)
- TFDP2 (transcription factor Dp-2)
